Relations of Homo sapiens FAM187B in curated interaction databases, through Pathway Commons

FAM187B interacts with ACTB (BioGRID) [PMID 35271311]; ATP1A3 (BioGRID) [PMID 26186194]; CANX (IntAct/BioGRID) [PMID 26186194, 28514442, 33961781]; CLGN (BioGRID) [PMID 26186194]; HSPA5 (IntAct/BioGRID) [PMID 26186194, 28514442, 33961781]; HSPA8 (IntAct/BioGRID) [PMID 28514442]; MOSPD2 (IntAct/BioGRID) [PMID 26186194, 28514442, 33961781]; OSBPL8 (BioGRID) [PMID 26186194]; RPL23 (IntAct/BioGRID) [PMID 26186194, 28514442, 33961781]; SLC25A6 (IntAct/BioGRID) [PMID 26186194, 28514442, 33961781]; SOAT1 (IntAct/BioGRID) [PMID 26186194, 28514442, 33961781]; SPPL2B (IntAct/BioGRID) [PMID 26186194, 28514442, 33961781]; TUBA1A (IntAct/BioGRID) [PMID 26186194, 28514442, 33961781]; TUBA1C (BioGRID) [PMID 33961781]; VRK2 (IntAct/BioGRID) [PMID 26186194, 28514442, 33961781].